Organism: Homo sapiens
Source: GenCC gene-disease validity submissions

Genes (1):
- SCARF2 (scavenger receptor class F member 2): moderate (autosomal recessive, Ambry Genetics); strong (autosomal recessive, Labcorp Genetics (formerly Invitae)) PMID:3808541 PMID:20887961; supportive (autosomal recessive, Orphanet) PMID:20887961 PMID:22140376; strong (autosomal recessive, PanelApp Australia) PMID:20887961 PMID:23808541; 1 more

Disease: van den Ende-Gupta syndrome
Identifier: MONDO:0010959
